Kinase: AKT1 (AKT serine/threonine kinase 1)
Organism: Homo sapiens
Source: KEA3, PTMsigDB library
Content: substrates from PTMsigDB

Substrates (185):
ACAP1, ACIN1, ADRB2, AGAP2, AKT1, AKT1S1, ALYREF, AR, ARFIP2, ARHGAP19, ARHGAP22, ATG4B, ATXN1, BABAM1, BAD, BCL10, BCL2L11, BCL3, BECN1, BMI1, BRAF, BRCA1, BTK, CARHSP1, CASP9,
CBY1, CCDC88A, CCNF, CCT2, CDCA7, CDK2, CDKN1A, CDKN1B, CDKN1C, CELF1, CFLAR, CHEK1, CHUK, CLK2, COPS6, CREBBP, CSNK2A1, CTNNB1, CYTH2, DIABLO, DLC1, DNMT1, DOCK6, EDC3, EGFR,
EMSY, EP300, EPHA2, ESR1, EYA1, EZH2, FAF1, FANCA, FBXO31, FLNA, FLNC, FOXA2, FOXG1, FOXO1, FOXO3, FOXO4, GAB2, GATA1, GATA2, GSK3A, GSK3B, H2BC3, H3C1, HJURP, HMOX1,
HNRNPA1, HSPB1, HTRA2, HTT, ILF3, INVS, IRAK1, IRS1, ITGB3, KAT6A, KCNH2, KDM5A, KHSRP, LARP6, LMNA, LTB4R2, MAP2K4, MAP3K11, MAP3K5, MAP3K8, MAPKAP1, MAZ, MDM2, MDM4, METTL1,
MITF, MST1R, MTOR, MXD1, NCF1, NCOR1, NDRG2, NF2, NHEJ1, NIBAN1, NOS3, NR3C1, NR4A1, NSD2, NUAK1, PACS2, PALLD, PDCD4, PDK1, PEA15, PFKFB2, PFKFB3, PHB1, PHF20, PIKFYVE,
PIP5K1C, PKM, PLCG1, PPP1CA, PRKAA1, PTK2, PTPN1, PYGO2, RAC1, RANBP3, RARA, RGCC, RICTOR, RNF11, RPS3, RUNX2, S1PR1, SH3RF1, SIRT6, SKI, SLC7A11, SLC9A1, SMAD3, SP1, SRPK2,
SSH1, STK3, STK4, SYTL1, TAL1, TARBP2, TBC1D1, TBC1D4, TERF1, TERT, TFEB, TIAM1, TIFA, TKT, TMIGD2, TOPBP1, TP53RK, TSC2, TTC3, TWIST1, UBE2S, USP14, USP4, VCP, VIM,
WEE1, WNK1, WT1, XIAP, YAP1, YBX1, YWHAZ, ZFP36L1, ZRANB1, ZYX
